Organism: Homo sapiens
Source: Rat Genome Database disease ontology annotations
Evidence codes: IAGP association of genotype and phenotype; ISS sequence or structural similarity

Genes annotated directly (1):
- CASR (calcium sensing receptor): IAGP from ClinVar; IAGP from ClinVar PMID:10077597; IAGP from ClinVar PMID:10487661; 71 more | susceptibility, IAGP from OMIM

Disease: autosomal dominant hypocalcemia 1
An autosomal dominant hypocalcemia disease that has material basis in heterozygous mutation in the calcium sensing receptor gene (CASR) on chromosome 3q21.
Identifier: DOID:0090107
Synonyms: familial hypocalcemia; hypercalciuric hypocalcemia; Hypercalciuric Hypocalcemia, Familial; HYPOC1; hypoparathyroidism, autosomal dominant
Parent terms: is a autosomal dominant hypocalcemia; is a hypoparathyroidism; is a Hypercalciuria
Child terms with annotated genes: Autosomal Dominant Hypocalcemia, with Bartter Syndrome (1)
